Phenotype: increased pancreas weight
Species: Rattus norvegicus
Database: Rat Genome Database, Mammalian Phenotype annotations
Description: increase in the average weight of the organ that secretes pancreatic juice into the duodenum and secretes glucagon and insulin into the bloodstream
Identifier: MP:0009108
Parent terms: is a enlarged pancreas; is a abnormal pancreas weight

Genes whose perturbation gives this phenotype (1):
- Adcy3 (adenylate cyclase 3): PMID:39632398
